Organism: Gallus gallus
Source: Gene Ontology annotations
Aspect: biological process
Evidence codes: IBA biological aspect of ancestor; IEA electronic annotation

Genes annotated directly (3):
- A0A8V0Z7J9: involved in, IBA
- ACPP (acid phosphatase, prostate): involved in, IBA
- OSGIN1 (oxidative stress induced growth inhibitor 1): involved in, IEA

GO term: positive regulation of adenosine receptor signaling pathway
Any process that activates or increases the frequency, rate or extent of the adenosine receptor signaling pathway. The adenosine receptor pathway is the series of molecular signals generated as a consequence of an adenosine receptor binding to one of its physiological ligands.
Identifier: GO:0060168
Synonyms: positive regulation of adenosine receptor signalling pathway
Parent terms: is a positive regulation of G protein-coupled receptor signaling pathway; is a regulation of adenosine receptor signaling pathway
Regulates: positively regulates G protein-coupled adenosine receptor signaling pathway
